HYAL1 (Homo sapiens): relations recorded in curated interaction databases

HYAL1 interacts with ACAD10 (BioGRID) [PMID 33961781]; CACNA1A (IntAct) [PMID 15728831]; CACNA1B (IntAct) [PMID 15728831]; CANX (BioGRID) [PMID 33961781]; CDIPT (BioGRID) [PMID 33961781]; CLGN (BioGRID) [PMID 33961781]; COL2A1 (IntAct/BioGRID) [PMID 21988832]; ELSPBP1 (BioGRID) [PMID 33961781]; GGH (BioGRID) [PMID 33961781]; GGT7 (BioGRID) [PMID 33961781]; HSPA5 (BioGRID) [PMID 33961781]; ICAM1 (BioGRID) [PMID 33961781]; ICAM5 (BioGRID) [PMID 33961781]; L2HGDH (BioGRID) [PMID 33961781]; NCR3 (BioGRID) [PMID 33961781]; NDUFAF4 (BioGRID) [PMID 33961781]; NFXL1 (BioGRID) [PMID 33961781]; PIGS (BioGRID) [PMID 33961781]; PISD (BioGRID) [PMID 33961781]; PRG2 (BioGRID) [PMID 33961781]; PRSS8 (BioGRID) [PMID 33961781]; RNF123 (IntAct/BioGRID) [PMID 28514442]; SDF2L1 (BioGRID) [PMID 33961781]; SURF1 (BioGRID) [PMID 33961781]; TUBA1B (IntAct/BioGRID) [PMID 28514442].
HYAL1 interacts with TUBA4A (IntAct/BioGRID) [PMID 28514442]; UBAC1 (IntAct/BioGRID) [PMID 28514442]; UBR2 (IntAct/BioGRID) [PMID 28514442, 33961781]; UBR4 (IntAct/BioGRID) [PMID 28514442].